MP:0003109 short femur
Mus musculus, Enrichr library MGI Mammalian Phenotype 2017

Set type: genes associated with a phenotype

Genes (87):
- Acan (aggrecan)
- Ank (progressive ankylosis)
- Bgn (biglycan)
- Bmp5 (bone morphogenetic protein 5)
- Chpf (chondroitin polymerizing factor)
- Clec2d (C-type lectin domain family 2, member d)
- Col10a1 (collagen, type X, alpha 1)
- Col12a1 (collagen, type XII, alpha 1)
- Col1a1 (collagen, type I, alpha 1)
- Col2a1 (collagen, type II, alpha 1)
- Comp (cartilage oligomeric matrix protein)
- Csgalnact1 (chondroitin sulfate N-acetylgalactosaminyltransferase 1)
- Dmp1 (dentin matrix protein 1)
- Drd2 (dopamine receptor D2)
- Dym (dymeclin)
- Egr2 (early growth response 2)
- Epyc (epiphycan)
- Esr1 (estrogen receptor 1 (alpha))
- Evc (EvC ciliary complex subunit 1)
- Evc2 (EvC ciliary complex subunit 2)
- Fgf23 (fibroblast growth factor 23)
- Fgf9 (fibroblast growth factor 9)
- Fgfr3 (fibroblast growth factor receptor 3)
- Gdf5 (growth differentiation factor 5)
- Ghr (growth hormone receptor)
- Ghrhr (growth hormone releasing hormone receptor)
- Gli2 (GLI-Kruppel family member GLI2)
- Gli3 (GLI-Kruppel family member GLI3)
- Gnas (GNAS complex locus)
- Gper1 (G protein-coupled estrogen receptor 1)
- Hells (helicase, lymphoid specific)
- Hoxc10 (homeobox C10)
- Hspg2 (perlecan (heparan sulfate proteoglycan 2))
- Ibsp (integrin binding sialoprotein)
- Idua (iduronidase, alpha-L)
- Ift172 (intraflagellar transport 172)
- Il10 (interleukin 10)
- Il6st (interleukin 6 signal transducer)
- Inpp4b (inositol polyphosphate-4-phosphatase, type II)
- Inpp5d (inositol polyphosphate-5-phosphatase D)
- Irs1 (insulin receptor substrate 1)
- Itga10 (integrin, alpha 10)
- Jdp2 (Jun dimerization protein 2)
- Kl (klotho)
- Lep (leptin)
- Lepr (leptin receptor)
- Lrrk1 (leucine-rich repeat kinase 1)
- Mc3r (melanocortin 3 receptor)
- Mir140 (microRNA 140)
- Mmp13 (matrix metallopeptidase 13)
- Mmp9 (matrix metallopeptidase 9)
- Mstn (myostatin)
- Msx2 (msh homeobox 2)
- Nabp2 (nucleic acid binding protein 2)
- Nos3 (nitric oxide synthase 3, endothelial cell)
- Notch2 (notch 2)
- Npr2 (natriuretic peptide receptor 2)
- Ostm1 (osteopetrosis associated transmembrane protein 1)
- P3h1 (prolyl 3-hydroxylase 1)
- Pappa2 (pappalysin 2)
- Ggt1 (gamma-glutamyltransferase 1)
- Phex (phosphate regulating endopeptidase homolog, X-linked)
- Phospho1 (phosphatase, orphan 1)
- Pip4k2b (phosphatidylinositol-5-phosphate 4-kinase, type II, beta)
- Postn (periostin, osteoblast specific factor)
- Ppib (peptidylprolyl isomerase B)
- Prkg2 (protein kinase, cGMP-dependent, type II)
- Pthlh (parathyroid hormone-like peptide)
- Ptpn11 (protein tyrosine phosphatase, non-receptor type 11)
- Ptpn2 (protein tyrosine phosphatase, non-receptor type 2)
- Ror2 (receptor tyrosine kinase-like orphan receptor 2)
- Rpl38 (ribosomal protein L38)
- Runx3 (runt related transcription factor 3)
- Scube2 (signal peptide, CUB domain, EGF-like 2)
- Scube3 (signal peptide, CUB domain, EGF-like 3)
- Sh3pxd2b (SH3 and PX domains 2B)
- Slc13a1 (solute carrier family 13 (sodium/sulfate symporters), member 1)
- Slc39a14 (solute carrier family 39 (zinc transporter), member 14)
- Smpd3 (sphingomyelin phosphodiesterase 3, neutral)
- Tbx15 (T-box 15)
- Tbx4 (T-box 4)
- Tent5a (terminal nucleotidyltransferase 5A)
- Thrb (thyroid hormone receptor beta)
- Traf6 (TNF receptor-associated factor 6)
- Twsg1 (twisted gastrulation BMP signaling modulator 1)
- Vdr (vitamin D (1,25-dihydroxyvitamin D3) receptor)
- Vkorc1 (vitamin K epoxide reductase complex, subunit 1)
